GO term: methylation-dependent protein binding
Species: Homo sapiens
Database: Gene Ontology annotations
Description: Binding to a protein upon methylation of the target protein.
Identifier: GO:0140034
Parent terms: is a modification-dependent protein binding
Aspect: molecular function
Evidence codes: IEA electronic annotation; IPI physical interaction

Genes annotated directly (3):
- L3MBTL3 (L3MBTL histone methyl-lysine binding protein 3): enables, IPI with DNMT1 PMID:29691401
- PHF20L1 (PHD finger protein 20 like 1): enables, IPI with DNMT1 PMID:24492612; IPI with SOX2 PMID:29358331
- SGF29 (SAGA complex associated factor 29): enables, IEA
